Relations of Homo sapiens TICAM1 in MSigDB transcription factor motif sets, through Pathway Commons

TICAM1 has its expression controlled by KLF12; MYOD1; TCF3; TP53.